Organism: Homo sapiens
Source: Harmonizome dataset HPO Gene-Disease Associations
Set type: phenotype
Association: gene-phenotype associations by mapping disease genes to disease phenotypes
Measurement: association by data aggregation

Genes (24):
- SLC40A1 (solute carrier family 40 member 1)
- HJV (hemojuvelin BMP co-receptor)
- FTL (ferritin light chain)
- SKIC3 (SKI3 subunit of superkiller complex)
- GLRX5 (glutaredoxin 5)
- PIEZO1 (piezo type mechanosensitive ion channel component 1 (Er blood group))
- STEAP3 (STEAP3 metalloreductase)
- PUS1 (pseudouridine synthase 1)
- FTH1 (ferritin heavy chain 1)
- XIAP (X-linked inhibitor of apoptosis)
- SLC30A2 (solute carrier family 30 member 2)
- STX11 (syntaxin 11)
- STXBP2 (syntaxin binding protein 2)
- SLC25A38 (solute carrier family 25 member 38)
- SLC7A7 (solute carrier family 7 member 7)
- TFR2 (transferrin receptor 2)
- SLC33A1 (solute carrier family 33 member 1)
- PRF1 (perforin 1)
- BCS1L (BCS1 ubiquinol-cytochrome c reductase complex chaperone)
- HFE (homeostatic iron regulator)
- ATP7B (ATPase copper transporting beta)
- HBB (hemoglobin subunit beta)
- HAMP (hepcidin antimicrobial peptide)
- CP (ceruloplasmin)

Set: abnormality of transition element cation homeostasis
An abnormality of the homeostasis (concentration) of transition element cation. (Human Phenotype Ontology, HP_0011030)
Link: http://compbio.charite.de/hpoweb/showterm?id=HP:0011030
